PMC5481429-41598 2017 4370 MOESM2 ESM.xls-SOM-cluster-genes Transcriptionally Related To DNAJC22 In Human GRHL3
Homo sapiens, Enrichr library Rummagene transcription factors

Study: PMC5481429
Set type: gene sets mined from supplementary tables of open-access papers
Resource: https://rummagene.com/

Genes (68):
GGT6, PCK1, SYT13, SLC39A5, UGT2B15, GJB1, HNF1B, PRSS3P2, NR5A2, UGT2B7, CFTR, INAVA, CBLC, AMBP, PRSS1, UGT2B10, RAB3B, RIPK4, PCSK9, GDA, TOX3, UGT2B17, CLDN2, UGT2B28, KIF12,
SOWAHA, UGT2B4, SACK1F, GRB7, NPC1L1, SLC5A1, SMIM24, A1CF, ACY3, HNF4G, MT2A, OGDHL, UGT2B11, PRSS2, DNAJC22, SLC6A19, HNF4A, FOXA3, GRHL2, CLDN3, TM4SF4, HSD17B2, C6, DDC, SLC17A4,
SYTL5, ALDOB, VIL1, ALB, B3GNT3, IL22RA1, USH1C, MARVELD2, APOB, MT1X, SLC15A1, PRSS3, HMGCS2, SLC3A1, MARVELD3, FABP1, SOWAHB, IGSF9
